Cell type: CD8+ tumor antigen-specific T (Tas) cell, Peripheral blood, Non-small Cell Lung Cancer
Species: Homo sapiens
Database: CellMarker 2.0
Papers: Defined tumor antigen-specific T cells potentiate personalized TCR-T cell therapy and prediction of immunotherapy response. Cell research 2022 (PMID 35165422)
Tissue: Peripheral blood
Condition: Non-small Cell Lung Cancer

Marker genes (2):
- ENTPD1 (ectonucleoside triphosphate diphosphohydrolase 1): experiment (PMID 35165422)
- CXCL13 (C-X-C motif chemokine ligand 13): experiment (PMID 35165422)
